regulation of calcium ion-dependent exocytosis (GO:0017158)
Caenorhabditis elegans, WormEnrichr library Coexpression Predicted GO Biological Process 2018

Set type: genes predicted for the term from their co-expression with genes already linked to it

Genes (200):
cpna-5 plc-1 ser-7 ser-4 aat-5 glc-3 lgc-56 rimb-1 ptl-1 gpa-3 egl-23 egl-2 mgl-3 jnk-1 olrn-1 odr-3 dkf-2 lgc-39 npr-18 unc-13 gar-2 marc-5 cdka-1 sad-1 avr-14
cal-4 daf-37 sol-1 clip-1 unc-7 dop-6 npr-27 mec-2 madd-4 lite-1 twk-43 daf-5 cat-1 nhr-6 twk-17 nlp-7 npr-3 npr-1 lgc-58 glr-5 ser-2 unc-64 lgc-50 flp-21 twk-7
tag-180 glr-3 amt-3 pdfr-1 unc-79 npr-16 ncx-4 amt-2 kvs-1 dop-1 gcy-15 snet-1 slo-2 nlp-14 cpna-4 unc-18 unc-17 ckr-2 nac-3 dop-3 tom-1 sta-1 nlp-1 tbc-16 mec-18
unc-47 irk-1 pde-4 ckk-1 lgc-46 pde-1 unc-9 lgc-30 aex-3 tax-6 tyra-3 rbf-1 unc-58 snt-5 F54C9.7 flp-12 unc-2 nca-2 sng-1 lgc-57 sbt-1 flp-16 mec-9 trk-1 qui-1
flp-1 gbb-2 dop-2 klu-1 gpa-14 unc-43 egl-36 unc-36 lgc-37 cho-1 gpa-7 C01C4.3 gar-1 ubc-21 cha-1 tyra-2 pde-3 scd-2 ubc-17 gbb-1 dgk-1 flp-13 syd-1 tpa-1 flp-22
kin-1 gpa-2 lgc-41 kcc-2 unc-77 ccb-1 trp-2 lgc-38 klu-2 snt-3 tbc-8 cka-2 gpcp-1 flp-18 F43C9.2 egl-3 lron-14 mec-4 flp-7 rab-3 unc-80 gnrr-4 ceh-24 daf-38 twk-29
ida-1 unc-10 rgs-3 cpx-1 ins-17 dyn-1 mec-1 tmc-1 cmk-1 M03C11.1 snt-4 egl-21 egl-47 ins-18 flp-11 F21D12.3 cwp-5 eat-4 acy-2 K03A1.4 unc-25 dop-5 saeg-1 mgl-2 acr-19
trp-1 mod-1 casy-1 dat-1 egl-8 unc-103 kcnl-2 snt-1 flp-9 abts-3 rga-6 camt-1 F10E7.9 twnk-1 aex-6 unc-41 K09E9.4 kin-2 snt-7 npr-28 npr-4 unc-104 cab-1 snn-1 rab-37
